microRNA set: RPS3A
Species: Homo sapiens
Database: miEAA, NPInter mature

microRNAs (4):
- hsa-miR-125b-5p
- hsa-miR-15b-5p
- hsa-miR-25-3p
- hsa-miR-342-3p
